# Gluconeogenesis

Organism: Homo sapiens
Source: Harmonizome dataset Reactome Pathways 2024
Set type: pathway
Association: protein-pathway associations from curated pathways
Measurement: association by literature curation

The formation of glucose from noncarbohydrate precursors, such as pyruvate, amino acids and glycerol. (Gene Ontology, GO_0006094)

Genes (26):
FBP1, PGAM1, SLC37A4, G6PC2, ENO4, PC, SLC37A1, ALDOB, G6PC3, GPI, SLC37A2, G6PC1, PGK2, GAPDHS, ENO2, ALDOC, PCK1, ALDOA, PGAM2, TPI1, PCK2, PGK1, ENO3, ENO1, GAPDH,
FBP2

Link: https://reactome.org/PathwayBrowser/#/R-HSA-70263
